GO term: negative regulation of endocytic recycling
Species: Bos taurus
Database: Gene Ontology annotations
Description: Any process that stops, prevents or reduces the frequency, rate or extent of endocytic recycling.
Identifier: GO:2001136
Parent terms: is a negative regulation of intracellular transport; is a regulation of endocytic recycling
Regulates: negatively regulates endocytic recycling
Child terms with annotated genes: negative regulation of endosome to plasma membrane protein transport (1)
Aspect: biological process
Evidence codes: IBA biological aspect of ancestor

Genes annotated directly (1):
- ARHGAP1 (Rho GTPase activating protein 1): involved in, IBA

Further genes annotated to more specific terms (1):
- ALDH7A1 (aldehyde dehydrogenase 7 family member A1)
